# GOBP_REGULATION_OF_CD4_POSITIVE_CD25_POSITIVE_ALPHA_BETA_REGULATORY_T_CELL_DIFFERENTIATION

Organism: Mus musculus
Source: MSigDB 2026.2.Mm, GO biological process

regulation of CD4-positive, CD25-positive, alpha-beta regulatory T cell differentiation

Members (7):
Foxp3, Gimap3, Gimap5, Il2rg, Kcnk18, Klhl25, Tgfb1

Exact source: GO:0032829
